GO term: protein post-translational transfer of dolichol-linked oligosaccharide
Species: Gallus gallus
Database: Gene Ontology annotations
Description: A N-linked protein glycosylation process in which the preassembled dolichol-linked oligosaccharide precursor is transfered co-translationally to an asparagine residue within the motif Asn-X-Ser/Thr of the target protein. This is mediated by the OSTB complex.
Identifier: GO:0180057
Synonyms: protein N-linked glycosylation via asparagine, post-translational; protein N-linked glycosylation via asparagine, posttranslational; protein posttranslational transfer of dolichol-linked oligosaccharide
Parent terms: is a glycoprotein biosynthetic process; part of protein N-linked glycosylation
Aspect: biological process
Evidence codes: IEA electronic annotation

Genes annotated directly (1):
- STT3B (STT3B, catalytic subunit of the oligosaccharyltransferase complex): involved in, IEA
